# essential tremor 5

Organism: Homo sapiens
Source: Rat Genome Database disease ontology annotations
Evidence codes: IAGP association of genotype and phenotype

An essential tremor that has material basis in heterozygous mutation in the TENM4 gene on chromosome 11q14.1.

Genes annotated directly (1):
- TENM4 (teneurin transmembrane protein 4): IAGP from ClinVar; IAGP from OMIM; IAGP from ClinVar PMID:25741868; 2 more

Identifier: DOID:0111432
Synonyms: ETM5; hereditary essential tremor 5; TENM4-RELATED CONDITION
Parent terms: is a autosomal dominant disease; is a essential tremor
